# Mitochondrial DNA depletion syndrome, encephalomyopathic form with variable craniofacial anomalies ORPHA:369897

Organism: Homo sapiens
Source: Enrichr library Orphanet Augmented 2021
Set type: genes associated with a disease
Resource: http://www.orphadata.org/

Genes (101):
- ACAP2 (ArfGAP with coiled-coil, ankyrin repeat and PH domains 2)
- ALG10B (ALG10 alpha-1,2-glucosyltransferase B)
- ANKAR (ankyrin and armadillo repeat containing)
- APLF (aprataxin and PNKP like factor)
- ATAD2B (ATPase family AAA domain containing 2B)
- ATE1 (arginyltransferase 1)
- ATM (ATM serine/threonine kinase)
- BIRC6 (baculoviral IAP repeat containing 6)
- BLTP1 (bridge-like lipid transfer protein family member 1)
- BRWD1 (bromodomain and WD repeat domain containing 1)
- CARF (calcium responsive transcription factor)
- CCDC7 (coiled-coil domain containing 7)
- CENPC (centromere protein C)
- CEP350 (centrosomal protein 350)
- CHD9 (chromodomain helicase DNA binding protein 9)
- CLN5 (CLN5 lysosomal BMP synthase)
- DCUN1D1 (defective in cullin neddylation 1 domain containing 1)
- DENND4C (DENN domain containing 4C)
- DMXL1 (Dmx like 1)
- DPP8 (dipeptidyl peptidase 8)
- EPS15 (epidermal growth factor receptor pathway substrate 15)
- ERBIN (erbb2 interacting protein)
- ERCC6L2 (ERCC excision repair 6 like 2)
- EYS (EGF-like photoreceptor maintenance factor)
- FBXL4 (F-box and leucine rich repeat protein 4)
- FNIP1 (folliculin interacting protein 1)
- FRYL (FRY like transcription coactivator)
- GDAP2 (ganglioside induced differentiation associated protein 2)
- HELZ (helicase with zinc finger)
- HIPK3 (homeodomain interacting protein kinase 3)
- ICE2 (interactor of little elongation complex ELL subunit 2)
- INO80D (INO80 complex subunit D)
- INTS6 (integrator complex subunit 6)
- KANSL1L (KAT8 regulatory NSL complex subunit 1 like)
- KDM5A (lysine demethylase 5A)
- KLHL24 (kelch like family member 24)
- KLHL28 (kelch like family member 28)
- KRIT1 (KRIT1 ankyrin repeat containing)
- LCLAT1 (lysocardiolipin acyltransferase 1)
- LCOR (ligand dependent nuclear receptor corepressor)
- LIN7C (lin-7 cell polarity scaffold C)
- LNPEP (leucyl and cystinyl aminopeptidase)
- MBD5 (methyl-CpG binding domain protein 5)
- MIGA1 (mitoguardin 1)
- MKLN1 (muskelin 1)
- MON2 (MON2 regulator of endosome-to-Golgi trafficking)
- MORC3 (MORC family CW-type zinc finger 3)
- N4BP2L2 (NEDD4 binding protein 2 like 2)
- NHLRC2 (NHL repeat containing 2)
- NPAT (nuclear protein, coactivator of histone transcription)
- OSBPL8 (oxysterol binding protein like 8)
- PCMTD1 (protein-L-isoaspartate (D-aspartate) O-methyltransferase domain containing 1)
- PHC3 (polyhomeotic homolog 3)
- PHF3 (PHD finger protein 3)
- PHIP (PHIP subunit of CUL4-Ring ligase complex)
- POLK (DNA polymerase kappa)
- PPIP5K2 (diphosphoinositol pentakisphosphate kinase 2)
- PTPN4 (protein tyrosine phosphatase non-receptor type 4)
- PUS7L (pseudouridine synthase 7 like)
- RC3H1 (ring finger and CCCH-type domains 1)
- RC3H2 (ring finger and CCCH-type domains 2)
- RICTOR (RPTOR independent companion of MTOR complex 2)
- RO60 (Ro60, Y RNA binding protein)
- SCAF11 (SR-related CTD associated factor 11)
- SENP6 (SUMO specific peptidase 6)
- SETX (senataxin)
- SHPRH (SNF2 histone linker PHD RING helicase)
- SMAD2 (SMAD family member 2)
- SNX13 (sorting nexin 13)
- SPG11 (SPG11 vesicle trafficking associated, spatacsin)
- STX17 (syntaxin 17)
- TASOR (transcription activation suppressor)
- TBC1D32 (TBC1 domain family member 32)
- TBCK (TBC1 domain containing kinase)
- TBL1XR1 (TBL1X/Y related 1)
- THAP6 (THAP domain containing 6)
- TMEM106B (transmembrane protein 106B)
- TRAPPC8 (trafficking protein particle complex subunit 8)
- TRIP11 (thyroid hormone receptor interactor 11)
- TRPM7 (transient receptor potential cation channel subfamily M member 7)
- UBR1 (ubiquitin protein ligase E3 component n-recognin 1)
- UBR2 (ubiquitin protein ligase E3 component n-recognin 2)
- USF3 (upstream transcription factor family member 3)
- USP25 (ubiquitin specific peptidase 25)
- USP33 (ubiquitin specific peptidase 33)
- USP34 (ubiquitin specific peptidase 34)
- USP45 (ubiquitin specific peptidase 45)
- VCPIP1 (valosin containing protein interacting protein 1)
- VPS13A (vacuolar protein sorting 13 homolog A)
- VPS13B (vacuolar protein sorting 13 homolog B)
- VPS13C (vacuolar protein sorting 13 homolog C)
- WASHC4 (WASH complex subunit 4)
- XRN1 (5'-3' exoribonuclease 1)
- ZBTB37 (zinc finger and BTB domain containing 37)
- ZBTB44 (zinc finger and BTB domain containing 44)
- ZNF148 (zinc finger protein 148)
- ZNF280D (zinc finger protein 280D)
- ZNF292 (zinc finger protein 292)
- ZNF451 (zinc finger protein 451)
- ZNF644 (zinc finger protein 644)
- ZNF780A (zinc finger protein 780A)
